synovium
Homo sapiens, TISSUES (Jensen lab), knowledge channel; confidence from 1 to 5

The dense connective-tissue membrane that secretes synovial fluid and that lines the ligamentous surfaces of articular capsules, tendon sheaths where free movement is necessary, and bursae.

Identifier: BTO:0001823
Parent terms: part of tendon sheath; part of synovial tissue
Child terms with annotated genes: synovial cell (40)
Aspect: BrendaTissueOBO

Genes annotated directly: confidence 4, UniProtKB-RC (182):
ADAMTS4 ADGRE5 AKT1S1 ALDH2 AMPD3 ANP32A ANTXR2 AOAH APOBEC3G ARID4B ARRDC2 ATP5MJ B7Z8C9_HUMAN BANK1 BEST1 BMP2K BTN3A1 BZW1 CARD9 CCN4 CCND3 CCR3 CD28 CD74 CDK5RAP3
CELF2 CENPL CERT1 CHMP3 CHMP6 CISD2 CLCN7 CNBP CR2 CRLF3 CRTAC1 CSF2RA CST3 CTSS CXCL16 CYBRD1 DCAF8 DDOST DDX49 DIP2B DMGDH DOCK11 DPP7 DTNB ECM1
EED EFEMP1 EFEMP2 EI24 EIF3C EIF3M ENTPD1 FAAP20 FBXO44 FCGR3A FCRLB FGGY FKBP11 FKBP7 FNTA FSTL1 GALNT5 GPR132 HDHD2 HINFP HNRNPL HOMER1 HOXC6 HOXC9 HTATIP2
HYAL2 ICA1 IDH3B IFIT1 IKZF5 IL6ST ITGB2 KDELR3 KYNU LAG3 MALL MAP7D3 MARCO MBTD1 MCFD2 MEDAG MEI1 MESD MLLT3 MMP1 MMP13 MMP3 MON1A MRPL20 MTFMT
NACA NACA2 NBL1 NBN NCK1 NFYC NMNAT1 NR2C2AP OLR1 P4HB PANK3 PAPLN PATL1 PCBP2 PCOLCE2 PDHX PEX6 PIK3AP1 PKN1 PLEKHA7 PNOC POLR1F PPP1CA PPP1CB PPP1R8
PRDM8 PRG4 PRSS36 PTGS2 PTPRC PUM3 RAB1B RAD52 RDH11 RGS12 RHBDF2 RIPK2 RMC1 RNF114 RNF166 RPS20 RPS6KA4 S100A4 SCAMP5 SDIM1 SELENBP1 SERPINA1 SHC1 SLAMF7 SLC12A9
SLC66A3 SMPDL3A SPECC1L SPG21 SPPL2A SS18L1 STAT5A SYNE3 TBC1D10A TCTN2 TENT5A THBS4 TIMD4 TM6SF1 TREM1 TRIM62 UBXN11 UNC13D USB1 VIT VNN2 VOPP1 VPS37A VTA1 WDR81
YIPF1 ZFYVE19 ZNF185 ZNF225 ZNF385B ZNF770 ZNF773
